# PMC3145607__F6

Organism: Homo sapiens
Source: Harmonizome dataset PFOCR Pathway Figure Associations 2023
Set type: pathway

Ingenuity Pathway Analysis (IPA) on genes modulated by BaP in S-enriched MCF-7 cell cultures (Pathway Figure Optical Character Recognition, )

Genes (28):
ACO1 AKAP13 ARHGAP18 ATF3 ATP1A3 ATXN1 BTG2 BTG3 CTNND2 E2F7 FTL GCLC GDF1 GNAS INPP5D JUN JUND MAFF MAP2 MPHOSPH6 NDUFA11 NFE2L2 PALS2 PDZD2 PKP4
PRKCE S100P SH3RF1

Study: PMC3145607
Link: https://pfocr.wikipathways.org/figures/PMC3145607__F6.html
